entry of viral genome into host nucleus through nuclear pore complex via importin
Macaca mulatta, Gene Ontology annotations

Viral penetration into the host nucleus where the viral genome passes through the nuclear pore complex (NPC) using the cellular importin transport machinery.

Identifier: GO:0075506
Synonyms: entry of viral genome into host nucleus via cellular importin transport through the nuclear pore complex
Parent terms: is a viral penetration into host nucleus
Aspect: biological process
Evidence codes: IEA electronic annotation

Genes annotated directly (1):
- KPNA2 (karyopherin subunit alpha 2): involved in, IEA
